# protein heterodimerization activity (GO:0046982)

Organism: Saccharomyces cerevisiae
Source: YeastEnrichr library GO Molecular Function 2018
Set type: genes annotated to a Gene Ontology molecular function

Genes (10):
RNA15, POL12, CIK1, RNA14, PEX1, PEX6, RAD55, POL1, RAD57, KAR3
